# irinotecan

Organism: Homo sapiens
Source: DSigDB
Evidence: PubChem bioassay activity

Targets (1):
- TDP1 (tyrosyl-DNA phosphodiesterase 1): Potency 1.7783 uM; Potency 3.1623 uM
